immunodeficiency 118
Rattus norvegicus, Alliance of Genome Resources disease annotations

A primary immunodeficiency disease that is characterized by increased susceptibility to the development of disseminated mycobacterial infections in infancy, notably after BCG vaccination and that has material basis in hemizygous mutation in the MCTS1 gene on chromosome Xq24.

Identifier: DOID:0061084
Synonyms: IMD118; Immunodeficiency 118, mycobacteriosis; Immunodeficiency 118, mycobacteriosis, X-linked recessive
Parent terms: is a X-linked recessive disease; is a primary immunodeficiency disease
Evidence codes: IEA electronic annotation

Associated genes (1):
- Mcts1 (MCTS1, re-initiation and release factor): implicated via orthology, IEA based on MCTS1 (Hsa)
